Transcription factor: TFE3 (transcription factor binding to IGHM enhancer 3)
Species: Homo sapiens
Database: ChEA3 tissue library, brain
Content: genes co-expressed with the factor in samples of this tissue

Co-expressed genes (300):
GRINA, FKBP8, PSAP, FURIN, BSG, CTSD, ARHGDIA, PNPLA6, RUSF1, AP2M1, CLPTM1, SCAF1, GDI1, GRK2, PTPA, ANAPC2, CLIP2, ATN1, ITM2C, PFKP, MTSS2, MINK1, MAP4, GAS2L1, PIP5K1C,
TLE5, TESK1, KLC2, CAPNS1, HK1, ATP6AP1, PEA15, TOM1L2, CEP170B, NOMO1, NUCB1, GIT1, MLF2, RPS6KA4, BHLHE40, GNB1, WBP2, ANXA6, ATP1A1, GSK3A, ARHGAP23, ABHD8, PPP2R5B, PPP6R1, IRF2BP1,
SUN2, NFIX, ATP13A2, SLC22A17, CAPN1, BTBD2, ZER1, RUSC2, NACC1, PPP1R12C, JADE2, PYGB, ZBTB4, NBL1, ACADVL, PRRC2A, CD99L2, RAB11FIP5, SFXN3, PPP1R9B, DPP7, SBF1, NFE2L1, PLEKHM2, PKM,
DNAJC5, RAB5C, DNAJB2, EEF1A2, NAPA, HCN2, KIFC2, ITPK1, SHISA4, BRSK1, MAPK8IP3, MGLL, EVI5L, AGAP3, RHOB, OGDH, ACO2, ARF3, CAMTA2, INTS1, MAPK8IP1, ST6GALNAC6, TMEM59L, RAB1B, DLG4,
GGT7, PRKACA, ABLIM3, CLSTN1, ZC3H7B, IGSF8, MAFK, AP2A1, PLD3, NDRG1, APBB1, CLIP3, ARHGEF2, AJM1, MEGF8, MTCH1, LIMK1, SCAMP5, PDZD4, APLP1, MEF2D, THRA, DMTN, CIC, ABCA3,
NCS1, MAPRE3, ADORA1, PRKCSH, MAP3K10, TBC1D9B, TAOK2, NSMF, TPP1, ALDOA, EPHX1, TNFSF12, SEMA7A, ATP6V0E2, FLOT1, LRP1, IQSEC2, PITPNM1, ANKRD52, SEPTIN5, INF2, CNTNAP1, DKK3, MBOAT7, CLSTN3,
ADGRB2, PLEC, TMEM259, NR1D1, FAM131B, SQSTM1, USP5, ASPNAT, SPATA20, SIRPA, TNPO2, KLHDC3, SYNPO, FAIM2, NRXN2, SYN1, SLC25A23, NACC2, SH3GLB2, HDAC5, TNK2, ISY1-RAB43, DGKZ, ARFGAP1, AARS1,
SPRYD3, NCDN, LTBP3, HTRA1, SPOCK2, TICAM1, OGFR, NDRG2, APLP2, PCDHGC3, ABTB1, PRKAR1B, GABBR1, DVL1, PHYHIP, ZNF358, CBX7, TIMP2, CDC42EP1, ATP2A2, NOMO2, ENO2, NCOR2, LYNX1, TSSK5P,
SNPH, GPR162, GNAS, ZBTB47, KIF1A, MAPK3, DAB2IP, B4GAT1, ADGRL1, CSRP1, NHERF2, TNS2, ADRA1B, USF2, TMEM151B, ADD1, CTIF, USP20, ARHGEF25, PACS1, CD81, ATXN7L3, GNAO1, ACTN4, HPCAL1,
MT-ND2, SPEG, SSH3, ITM2B, JPH3, DIRAS1, TUBA4A, SLC8A2, MT-ND4L, LMTK3, ITPKB, TUBB4A, TPCN1, HSPB8, LY6E, IQSEC3, PACSIN1, RAB3A, TOLLIP, ARHGEF17, KNDC1, RP5-1187M17.10, ATP1A3, SV2A, KCNAB2,
DCTN1, AP2B1, SPOCK1, CTSF, LGI3, ATP1B2, GIPC1, NFIC, IQSEC1, FBXO41, JPH4, CADM4, NYAP1, MT-ND3, TMBIM1, PRRT1, NISCH, SYNGR1, RP11-295K3.1, NDST1, FBXW5, ABR, ATP6V1G2, FBXL16, ALDOC,
PSD, STX1B, ENTPD6, PLPPR2, APP, HR, CLU, DNM1, YPEL3, NDRG4, ABCA2, NLGN2, TMCC2, KCNC3, ACAP3, NPTXR, PRNP, CPLX2, RUNDC3A, PTK2B, PANX2, BEGAIN, MLLT6, MICAL2, MAP1LC3A
